cytosolic tRNA wobble base thiouridylase complex
Candidozyma auris, Gene Ontology annotations

A complex of two proteins involved in the thiolation of uridine 34 (U34) of tRNAs decoding two-family box triplets.

Identifier: GO:0002144
Parent terms: is a intracellular protein-containing complex; is a sulfurtransferase complex
Aspect: cellular component
Evidence codes: IEA electronic annotation

Genes annotated directly (2):
- B9J08_002644: part of, IEA
- B9J08_003293: part of, IEA
